# ACTR5

Organism: Homo sapiens
Source: miEAA, miRTarBase mature

microRNAs (19):
hsa-miR-504-3p, hsa-miR-3652, hsa-miR-3135b, hsa-miR-4430, hsa-miR-140-5p, hsa-miR-337-3p, hsa-miR-124-3p, hsa-miR-143-5p, hsa-miR-26b-5p, hsa-miR-6499-3p, hsa-miR-487a-5p, hsa-miR-4423-5p, hsa-miR-5698, hsa-miR-6501-5p, hsa-miR-202-5p, hsa-miR-4781-3p, hsa-miR-744-3p, hsa-miR-487b-5p, hsa-miR-122-5p
